# female reproductive organ cancer

Organism: Homo sapiens
Source: Harmonizome dataset GWASdb SNP-Disease Associations
Set type: disease
Association: gene-disease associations by manual GWAS curation
Measurement: genetic association by data aggregation from genome-wide association and other genetic association studies

A reproductive organ cancer that is manifested in the female genitals. This includes organs such as the ovaries, fallopian tubes, uterus, cervix, vagina and vulva. (Human Disease Ontology, DOID_120)

Genes (153):
TIPARP, HNF1B, BABAM1, HAGLR, BRIP1, INTS2, BNC2, NSF, PLEKHM1, EXOC1, SKAP1, CHMP4C, SNTG1, MED13, MLLT10, ANKLE1, GRIK1, FGD5, HLA-DPB1, DCT, CLINT1, CDH13, PTPRD, SLX4, FHIT,
PDE11A, SGCD, ROBO1, CTNNA3, NRG1, LOC643623, CFTR, PIEZO2, ZNF607, SHISA9, ADGRL2, APBA2, USP10, KAT2B, ADAM12, LINC00189, CACNA2D3, LINGO2, DCC, ABCC1, FARP1, CACNA1C, OGFRL1, FRMD8, CPED1,
TTC23, PCSK6, IQSEC3, ITPR2, MAN1B1, NEDD4L, SHROOM3, LOC146513, ZMYND15, TTYH1, LOC100507195, BTNL2, HLA-B, ALKBH6, DOCK1, CLIP3, SRGAP1, SCARB1, PTPRO, PAQR5, GPA33, ADARB2, AIFM2, SP100, GTSF1,
RNF168, RNLS, CNBD1, FAM13A, DPH6, FOXP1, MRPL23, MAGI2, PRLR, ARHGEF10, PPA2, DLG2, PRKN, GNAI1, NUDT3, PITPNM3, FGFR2, DOCK5, CDH23, LRP1, DGKI, TMEM222, NRG3, CEP128, DSCAML1,
DAB1, PKHD1, GABRB1, AADACL3, ARID1A, INSC, LOXHD1, MARCHF1, MTHFR, SLIT3, MROH2A, RAI1, LOC100287010, MTUS1, ADGRB3, SASH1, ONECUT2, MAGI1, NDFIP1, XRN1, BBS12, GSTO1, ROBO2, NELFE, TMPRSS4,
SH2D7, CETN4P, PCSK2, CGN, SPPL2A, VWDE, CDYL2, PALLD, CTIF, KCTD16, FOXN3, CDHR3, IFNAR2, EGFR, FYN, HLA-DPA1, CTNND2, TTC12, HEATR1, RIC1, LINC01630, GAS2, FANCL, CACNG2, PEX1,
NFYC, GLRA3, MAPK4

Link: http://jjwanglab.org/gwasdb/gwasdb2/gwasdb2/go_trait/DOID:120
